# H3K23me2_H1 (part 1 of 2)

Organism: Homo sapiens
Source: Harmonizome dataset Roadmap Epigenomics Histone Modification Site Profiles
Set type: histone modification site profile
Association: gene-histone modification site profile associations by modification of histone near gene in cell or tissue
Measurement: histone DNA-binding by ChIP-seq

Genes (5550):
CACNA2D1, CLGN, TAGLN, NECAB2, MOXD1, ZNF786, SEMA3F, ZNF7, MIR3613, CEP44, AMZ2P1, RAD21L1, RFK, CCDC24, TPRKB, RPS6KA3, SLC31A2, CFAP161, SEZ6L2, ZNF114, TMEM42, PSMD10, PAX7, INTS2, ADCK2,
ENPP2, UGT3A2, MIR4285, SCML1, TMEM45B, GON7, SUMF2, UQCRB, HSBP1L1, RCBTB1, DNAJC28, WIPI1, CACHD1, SEC61B, ADGRG6, IK, SPRED1, TTLL3, SLC26A2, WDR11, AAGAB, MARCHF5, PPCS, GOT1, ROGDI,
RPS5, MAP1LC3C, EEIG2, SEC23A, CCDC121, MKS1, SIRT3, MEF2A, TLE6, PLIN5, HMGXB3, ZNF833P, CH25H, FHIP1A, ZNF497, SNRNP200, RAD54B, RPS26, UBTD2, FZD8, MFSD11, NDUFAF7, ST3GAL1, POLR2M, RNF32,
MTPAP, EFNB3, MYL12A, PARPBP, DFFB, TFB1M, CD58, CENPE, SLC25A40, ANKRD37, IVNS1ABP, HINT2, GTF2B, MCPH1, EPHA6, DNER, SF3B1, TSNAX, RAB8B, ANAPC4, MIR425, ASXL2, MBD3, DUSP1, NEDD8-MDP1,
PABIR1, RITA1, CEP192, ZNF142, TSLIG2, DNPH1, PCSK4, TLCD4-RWDD3, CHMP3, ASRGL1, TTLL7, MRPS15, ROPN1L, CFAP210, POLD2, DNM1, SSNA1, UBQLN1, SAMD12, RFT1, PPME1, MZT1, FARS2, SPAG5, MIER1,
FBXL9P, KIAA0319, TRAPPC1, ZNF473CR, DYNLL1, PIBF1, GALNT5, ZIK1, BSCL2, NIN, NAA35, DDX52, ZNF485, GEMIN6, RAPGEF5, TEN1-CDK3, SLC27A4, KLHL29, CBX2, UBE3B, UNC50, SOX30, MLLT3, LRTOMT, H2BC14,
SERTAD3, DRAP1, RAB19, METTL1, PAQR3, PLEKHM1P1, FZD10, MYO1D, CCDC110, ZNF613, CLMN, MYLK, CCDC138, ARSJ, MYZAP, CEBPA, KIAA0825, LMBR1L, TBC1D17, ADAM17, ASCC2, CASC15, ING2, RNH1, ST8SIA5,
NIPAL4, ST3GAL5, HNRNPUL2-BSCL2, TSNAX-DISC1, ZFAND2B, LOC440028, CNTN4, CYB5R2, DRC1, CLSTN1, CHD5, MARCHF3, ACAD11, OBI1, AOX1, BAIAP3, BBLN, CYP7B1, DYNLT2, CBLB, ADAMTSL3, CYB5R3, RO60, MDC1, CNOT9,
MRPL58, TOMM22, GTPBP2, TTLL4, NDUFB9, ALOX15B, LOC392232, CYTL1, HAPLN3, ZNF629, ATP8A1, HEYL, H2AC4, SHE, ARL5C, DEF8, RBL2, TMEM106A, POLE3, STUM, CNTNAP2, SCYL3, SLC35F1, XPA, ERLEC1,
KLC1, TREML2, GPN1, TCAIM, CLTA, LAMA2, MIR4651, PGAP3, C1R, RAP2A, CFAP73, CHMP4C, NODAL, ZNF75A, AP1B1, SPRING1, ETFDH, BRINP2, AKT1S1, AMIGO1, ERLIN2, CLP1, GALNT7, ZNF10, PAQR9,
SLC7A6OS, EPHB2, SPINK2, ZCRB1, COX19, PSMD6, UACA, LTBP1, BLOC1S6, DCHS1, LPCAT3, AFDN-DT, ERCC4, NPTX1, ANKRD54, DUT, ANKH, ADRA2B, LHFPL6, PRH1-PRR4, FBLIM1, PPID, BNC2, NGF, CAPZA1,
PFN4, UROD, OXSR1, FAN1, DHH, NRSN2, DEPDC5, HYDIN, PRKCH, PAK6-AS1, ALG6, NFKBIB, ARL2-SNX15, RHBDF2, ZNF547, CFAP95, ZNF546, CLDN1, PDE4B, AVPI1, SLC35D2, CCNL2, LOC100289361, CRK, TIMCC,
SYT9, JPH1, DOCK8, GPR26, A4GALT, COTL1, TIGD7, SLC5A7, CRIPT, ODAD2, ZDHHC21, CD300A, RNF144B, GOLT1A, TOMM40L, RNF224, TMEM120B, VLDLR, NDUFV3, PHGR1, ATAD2B, MOGAT1, THUMPD3, HIRA, INSR,
ZNF576, TINAGL1, LARP6, NCOA7, SAP30L, LCLAT1, SELENOK, CYP24A1, SMC1B, B3GNT4, GPR39, CHPT1, STT3B, RAB5IF, PLCG2, CNTN5, FAM110B, TROAP, SNORA14B, PACRGL, GTF2H1, PEX1, SEPTIN5, OAS3, TBL1Y,
TRIM45, ZNF800, GABARAPL1, KMT5A, UBLCP1, CMTM8, ATP8B2, ZFC3H1, LRRC28, ZNF132, AGO3, MIR4665, C3orf38, SDCBP, RPL7L1, PRRT3, MTHFD2L, BCL2L2, BTC, GINM1, PDK1, UBE3A, EIF4B, FGD3, CUL1,
MAN1A1, EFCAB7, PRDX3, C2orf68, CHSY1, RAMP1, HNRNPA1P10, PLCE1, VPS4A, ZNF777, LOC375196, SEC24B, CTTNBP2NL, CCDC180, LONP1, P2RY2, LRRC58, HOMER3, LMF1, CENPL, ARFRP1, EXOSC4, NOP9, SSX2IP, ADAMTSL1,
PTEN, ACBD4, GALNTL6, DCTN5, CACNA2D3, COL22A1, ASF1A, FCHSD2, DIPK1C, ECI2, SLC30A4, TOPBP1, ZBTB47, GLI4, YWHAG, DMXL2, SLIT1, REEP2, RAB35, LOC151174, WDR45B, GOLGA7, NSMAF, ARHGEF17, WDR1,
AP3B1, POLL, TRIO, LAMA3, PPP1R14C, STN1, YIPF2, MTFR1, WDR62, MMAA, NRDE2, LRCH1, PLBD1, RABGAP1L, LSM3, KIN, CEBPZ, PLAC9, COMMD3-BMI1, POLA2, CAPS2, TRMT5, ZSCAN32, GNG2, SLC39A8,
IMPACT, ELP2, DCAF7, TACC3, CYB5R4, PEX12, PARD6B, GALK2, SYT7, PPIL6, C2CD2L, MRPL11, SCFD2, SLMO2-ATP5E, BTD, STRN, IFT88, GOLGA8A, ATP2C2, DENND11, BCAS4, PCDHB1, ALKBH8, ENTPD4, TPT1,
SEC14L5, MGST2, TMTC2, TMC7, ZNF664, SPSB4, RAB27B, LOC374443, ITGB3, MEST, STRIP2, NSD2, DRAM2, DDX5, TTC17, CD52, RPL29P2, S1PR2, OTUD6B, MVD, INVS, PUDP, ANGPTL5, PHKA1, TNFRSF10B,
ZNF385A, IFT70B, QSOX1, PEX2, SLC75A1, NALF2, ANKRD13D, RPP25, PLLP, SNX4, GRIN1, WBP2, GPR153, TSSK6, ZNF597, ZNF563, HSPH1, HPS5, SLC25A28, MED6, TRAF3IP2-AS1, TCF21, CD109, STON1, ARHGAP12,
MRPS18A, OGFOD3, IL12RB2, SRRM3, DLL3, TMPO, AMDHD1, CENPQ, OXGR1, DRG1, NCOA6, SLC35E1, CTBS, SEMA6D, NDUFAB1, ZNF830, LRFN3, CFAP300, CIMIP1, DNASE1L1, RNF214, PRKAB1, NPHS2, OPHN1, FADS6,
UROS, UCP2, SGSH, ANKRD39, E2F1, GNB4, TMEFF2, FIG4, PTDSS2, RNF20, DIRAS1, FAM47E-STBD1, NEK4, RNF180, PP12613, CEP57, ZNF789, TMEM192, ZNF816, MYBBP1A, USE1, SNORA57, ZC3HAV1L, RGS2, ARMC3,
SYT14, MATCAP2, RAMP3, C6orf62, ULBP1, SLC46A2, TMED7-TICAM2, LCOR, SCRN3, HEXA-AS1, H2AC14, RCAN1, UFSP1, TRIM56, PIAS4, VPS54, LOC400548, PALS1, SPAG5-AS1, PHOSPHO2, THADA, CARNS1, HOXD9, NEFM, CERCAM,
SLC35B3, KLHDC2, ENDOV, CIAPIN1, HDAC11, PIP5K1B, CSNK2A2, MFAP3, PKMYT1, TYK2, SUGT1P1, CASKIN2, HACD2, TMEM52, DNAJB5, USF2, MMS22L, MCM3, MRPS33, VPS18, RILPL1, MIR4523, TTPA, ENTPD7, AGTPBP1,
TGS1, NOCT, ZNF582, COL14A1, SYS1-DBNDD2, POLI, SLF1, GPR158, GATC, DCTN6, ZNF442, MANEA, PTPRN, PDLIM4, VPS25, CIT, SRFBP1, ERO1B, OPTN, C8orf33, OS9, LRRC10B, MSX2P1, SLC26A11, SELL,
SLC45A3, ZNF93, TP53TG1, BCL2L12, KLHL18, ALKBH1, LINC00471, COPS7A, PITHD1, COX7A2, LOC100506178, AP1S2, CSNK1G3, TMEM69, PLD5, GMEB1, SERPINI1, SLC25A5, IFIH1, GYS1, U2SURP, HOXA11, DCUN1D2, TNP2, MTG2,
METTL13, EEF1A1, TMEM131, HS3ST2, ELMOD3, PCMTD2, ERP29, CAPN10, XK, APLN, FAM3B, NRCAM, PCMT1, CTU1, EXOSC10, GNAS-AS1, GNG13, ORC6, FAM163A, TIMM9, NAA50, MME, MCM2, TSC1, CRELD2,
ATG4D, PAG1, UBE2J1, NRN1, SMIM11, DND1, IL6, MNX1, SREK1, KCNJ3, LOC642852, PISD, PLA2G4A, NF1, USP15, STXBP6, NIPAL1, ZNF548, CALCOCO1, BRF2, BTBD2, RPL9, GOLGA5, ZNF879, DNAJC27-AS1,
NACC2, GRIK1, CENPK, C9orf43, ALS2, SAXO6, DCUN1D3, RCN3, TMX3, NUP88, TMEM132D, EDF1, UGP2, TAMALIN, E2F5, SNPH, ZNF331, SAP30BP, TIMM29, NKD1, RSPH9, CMTM2, PLEKHF1, XTBD1, ZNF875,
GMDS, ZFP90, MDGA1, METTL4, LOC100128398, MYO6, ZMIZ2, CXCR4, AQP11, STK32B, WDPCP, RAB11A, ZPR1, INTS3, CFAP65, BUD31, CDKN3, L3HYPDH, C11orf71, NDUFS6, SAYSD1, LHX4, ZDHHC13, TNFRSF18, SLC66A1LP,
FBLN5, ZNF468, RCCD1, HMGCLL1, ZNF300, ANKS3, ARL14EP, APPL2, TOMM70, ZNF490, TENT5A, ASPNAT, PNMA1, P2RX2, SUGT1, STX12, BATF, BAALC, TMEM138, MEOX2, TM2D3, NBEAL1, TXNDC16, CHMP1B, CYB561,
GPR68, XRRA1, HS3ST1, CDH4, AGTR1, NKX2-4, MIR639, KCTD21, DCAF4, NRG2, TMEM234, SFT2D2, PRSS23, TTC12, ARRDC1, TMEM33, METTL9, ZNF76, ZP3, NTHL1, TIGD6, RPS6KB1, ERGIC1, AK8, FSD1,
ATOSA, LINC00235, CCL2, SUCLG1, AGPS, AMOT, DHDH, TCTN2, MSANTD4, SLC66A1, SQSTM1, GHITM, ST8SIA1, RGS7, MRGBP, MGST3, RXFP3, TMBIM1, MIR375, SNX13, CPSF1, BLCAP, MIR3178, PLPP4, SMCO4,
FXYD7, CCDC82, ZNF354C, FBXO34, PLAU, PEPD, ERP44, PGLS, FBXO11, PM20D2, MSRA, NUP93, ZNF271P, AADAT, RCL1, ESRP1, CERS6, NRP1, LINC00467, ZCCHC9, NUP85, ADSL, EVI5L, LOC100130950, MYNN,
STARD3NL, SLC39A3, RNF111, GRPEL1, TIGD5, IFT57, SHMT1, MIOS, RTN4IP1, CATSPERE, EHBP1L1, ARL6, MAPKAPK3, ECRG4, PGF, ARL2, RAB28, WARS2, EID3, CEP112, NDC1, TRPT1, ZNF470, RHOBTB3, STX2,
NXN, ADCK5, EFR3A, PRNP, LINC00265, HOXA11-AS, RELB, RUFY2, PGM3, BSN-DT, PPP3CC, SLC15A4, GMPS, SLK, PLEKHH1, MAP3K10, DNAH10, CDCA3, TMEM167B, ETV7, AGPAT5, TBX20, NOP16, ADAM11, PHOSPHO1,
FES, FOXH1, NUDT7, CAPN5, DLG1, LINC00526, TRIM61, GCC2, E2F3, BHLHE41, POLR2F, CCNA1, FRMD4B, CAND2, RPS3A, DHRS13, TUSC3, SUV39H2, SMPD1, MIR638, RAB4B-EGLN2, CDADC1, TRANK1, DDIT4L, CNN3,
DNAJB9, KLK8, ILKAP, RFC4, ZNF721, RASA1, VAMP3, KCNMB4, XRCC3, HYMAI, GPC1, QRFPR, C1orf159, TUG1, LOC145845, THOC1, SETD7, NELFB, TUBG2, ZNF239, LPIN3, MIR203A, ARSK, TMEM39B, ADH5,
RPL24, METTL27, SNCAIP, PLSCR4, LOC648987, TRIM32, ALDH1A3, TEKTL1, LOC100131347, DIRC3, ABCG4, GRM8, USP27X, GREB1L, RAB8A, DNAI3, MYCBPAP, MXD1, UBE2Z, POU6F1, MIR4645, QRSL1, DACT1, IAH1, SPRYD3,
NPTXR, H3C12, PLPBP, TUBG1, LOC100506207, EXOC3, XRN1, HOATZ, TEX22, GJC3, MIR1470, MAMSTR, YIF1B, CACYBP, RIC3, BUB1, IFT52, SLC13A2, TACSTD2, ZNF823, FRMPD4, FSAF1, FNTB, NUDT22, GET3,
ATP5IF1, TMED10, NUDT9, ZCCHC17, SHC3, TENT2, SH3GL2, COPS3, MAP3K15, THAP8, LOC284080, NDUFAF4, GNG11, NDUFC2, SPDYA, PRDM4, MAP3K12, NEUROG1, XKR9, MRPL12, IMMP1L, WDR91, IWS1, TNC, COQ6,
ELAPOR2, CYRIB, EIF3B, ATG12, C1orf115, CDK2, PIM1, VMP1, COMMD1, SANBR, RAPGEF6, ZNF446, CRYBB2P1, BICDL1, NPHP4, ADRB1, ZNF32, LRRC8B, SWI5, PSMG4, PLAAT5, CTSH, SLC36A4, MTERF4, BMPER,
PIAS2, ACSS3, PIKFYVE, SLITRK2, FAM20A, ZNF793, KLLN, PHF5A, KCTD3, GGCX, RFXAP, ZMAT3, UTP4, TSGA10, H3C7, FCHO2, CREG2, RAET1L, TMUB2, MDP1, LIG1, SLC7A3, PPP4R1, ST7L, IFT81,
DUOX1, MITF, TMCC2, CTXN2, PMEL, PDCD7, WDR7, HSPB9, RHBDD1, CYSTM1, HAR1B, PALM2AKAP2, BIRC3, ZNF799, MRPS24, CISD2, GAS2, TBCC, REPS1, AP1G1, PIAS3, ZNF561, ZFP41, DSCAM, GRIN2D,
PPP1R3G, BCAS2, ARHGAP20, SLC38A6, SGK3, DOK1, NAA80, FAM32A, CACNB2, GRAMD2A, PDCD11, ATF7, EIF2B1, LOC389033, FZD4, DERL1, KRT8, ZNF487, DNM3, MIR4281, GPR3, VAV3, ST8SIA6, RPAIN, SPSB1,
SARM1, POMP, POFUT2, SERTM1, PRELID3B, STX8, SLC25A44, SLC39A11, B3GALNT2, TADA2B, TSR3, ZNF764, CFAP58, PGM2, GTSE1-DT, ODC1, ZNF223, VSTM2L, RFC2, BRAP, NAA60, SPEG, ZNHIT1, CCDC28B, CMC2,
LRRFIP1, B4GALNT3, ZNF57, DENND1B, RSPO4, LIN7B, IPPK, SLC2A1, LAS1L, TPST1, CCND1, GPS2, FAM151B, GLS2, BCAN, RHOBTB1, BLTP3B, TMEM127, HPSE, SLC25A20, STYK1, BICD1, CMPK2, KLF15, MED7,
CEP250, ZNF782, ZSCAN29, FNIP1, PSME2, OPA1, DTWD1, SLC4A4, STK4, UBE2J2, FAM168A, MTOR, MACROD1, MT3, CDCP1, HTT, HSP90AA1, LOC100130691, PTGIS, ADCK1, C1QTNF1, BCL7B, PHYHIPL, ZNF615, PLA2R1,
SSR3, CLXN, SAAL1, ERCC6L2-AS1, ETNK1, YTHDF3, ARMC9, TBCK, B9D2, NSUN3, NDUFA5, PODXL2, GID4, PDSS2, SPG21, PRPSAP1, DENND5A, MLPH, OSBP2, SHISAL2B, PDGFRL, SV2C, LOC143666, CYB5R1, SYNJ2,
TRIM37, ODF2L, LRRK1, PQBP1, RTCA, PRKCZ, RGS9, PLPPR5, SMAGP, ATP5MC3, RNF166, MDM2, ZNF565, STAU2, MSX2, ZNF335, RBM25, CLDN4, ZSWIM1, FAM174A, RHNO1, CSMD2, DNAAF9, VPS26C, COL21A1,
ECT2L, CPTP, SMYD4, PARP14, GOLPH3, FAM219A, CFAP61, GRK3, SEPSECS, SAMD5, PRICKLE3, NTSR1, CEP57L1, SDC3, PAQR4, GUF1, MCMDC2, LOC646762, CCDC13, SEC22A, HDAC9, CASP8AP2, UNC5A, SDR39U1, CCNB2,
INSIG1, ENOX1, RAD17, SHC4, KLF3, PPP2R5E, RARB, VTRNA1-1, CPSF7, INTS4, GLB1L, PPP4R4, CNPY1, USP3, TMT1A, LLGL1, HLCS, PTGFR, NFKBIA, PTGER3, SNORD45A, PAK4, PIGV, MRPS9, THAP2,
FAM218A, FAM216A, MRRF, ZNF483, GNPDA1, MEAK7, AIF1L, C10orf88, GEM, GAPVD1, FAM81A, PPAN-P2RY11, FSD1L, BET1, DNTTIP1, ZKSCAN7, CEMIP, COL9A3, PAAF1, PHTF2, MAP4K5, DHRS4L1, ITGA3, DGKE, GXYLT1,
OPRL1, TOP2B, PLXDC2, LRRC25, MLH1, TRPC5, CBLC, RAC3, H4C1, KLHL22, ZNF554, INTS6, MAPK8IP2, PDE10A, ZNF222, OPRD1, RANBP10, NBPF3, ABCA7, ACSL1, ISCA1, DOK5, TTC23L, APOB, CCPG1,
ANKRD9, MIR320B2, ABCC4, SMPD3, SLC25A14, PHF1, DPY19L2, DIPK1A, MGAT2, RNF170, CDCA5, ORMDL1, PRKDC, AGPAT4, SPNS1, RWDD2A, KCNQ1OT1, NDUFB3, DLX6, WNK2, INSIG2, EMID1, MGC72080, RAP2B, TBC1D22A,
SYNGR2, KIF23, TSPYL3, PHPT1, ST8SIA2, POLR1D, EXOG, ADAMTSL5, IFT27, CEP76, CT62, C18ORF21, RBFA, HECTD1, PCDH8, GABRG1, SVEP1, PAH, GDF10, ARHGEF16, SHANK3, JKAMP, EIF3E, SLC50A1, GAN,
C1RL, PTGS2, CHAMP1, SEMA3C, RTRAF, FLT1, CCDC3, MFSD6, TXN2, RBM43, DYNLRB1, NOXA1, CTSL, PHETA1, FAH, IDUA, KCNH3, QPCT, NALCN, C6orf52, STK25, SNORD12B, ZNF20, ZNF14, SIAH3,
MFAP4, KCNB2, CAGE1, RRM2, DLK1, DTD2, MTREX, RMND5B, PTTG1IP, AP1M1, GOLGA3, CELSR2, ALDH5A1, MDFI, PPP2R5A, MCF2L2, IRAK1, PRKCB, IRF5, ZFP62, ZNF529, SLC16A5, MIR484, KCNS3, MAD2L1BP,
UST, POLDIP3, DAD1, NPNT, CLK4, CHCHD10, ATAD1, TMEM41A, MAPK8IP3, SYS1, CMC1, H1-10-AS1, AFMID, ZNF324, SEZ6L, VPS26B, FHOD1, TMEM216, OSBPL1A, CCDC146, TPM2, TMEM184B, FAM20B, MGAT5B, NCOA3,
CYB561A3, ACAD9, RPE, SH2B3, MVK, FAM53A, LSG1, YARS2, MPST, ESPL1, FAM171B, FNDC3A, APBB1, PGBP, LATS1, CLBA1, ANKRD18DP, IGFBP6, RPP40, DNAH3, SLC6A2, COX17, HYI, GADL1, FBXO45,
RBSN, RIBC2, PPM1N, CTCF, SORCS1, MRPS25, BIN3, MRPS6, TDP1, STX18, RIF1, TMEM232, WWOX, NARS2, PFDN5, CCDC28A, DPP3, GHSR, NCK1, TLE4, PITPNC1, FPGT, MRPS16, USP22, SAT2,
ABCC10, NUP107, RXYLT1, AGMAT, SETMAR, IP6K1, WDR59, ESD, MMD, KLHDC10, MOB3A, RAB33B, MUL1, SIDT2, TBC1D8B, ARB2A, KCNK12, KDELR3, SGCB, LINC00652, HEXA, SKP2, SLC12A2, TRAPPC2B, DENND5B,
RARG, CCSER1, PEF1, AARSD1, DDX1, ZNF627, SLC25A15, LOC100507373, APPBP2, POU2F1, IPMK, SNX11, RSRP1, DEPDC1B, MCF2L-AS1, PDCL3, MYH7B, SNX6, TAF1B, REXO4, GSTM3, TCEAL4, SLC17A1, NDUFA2, HERC3,
NUCLEOLIN, LOC643201, WDR83, ESPN, ERCC3, MAGOHB, UQCC3, DCDC1, KIDINS220, ANKIB1, JAK3, CHST2, INO80C, THAP7-AS1, SLC17A5, CETN3, BNIP3L, CYBA, CYB5B, CDH18, MTPN, LRRC8C-DT, SLC2A6, CES2, CCT7,
CFAP299, PXMP4, GPR173, PCNX4, DRD5, KLHDC4, MTMR9, DRC5, ZBTB35, PRRT1, DUSP18, PGM5, IRGQ, AVPR1B, RNGTT, PTPN2, BCS1L, E2F6, XPO4, PHOSPHO2-KLHL23, HOTAIRM1, CBLN1, ASCL1, RBFOX1, HACD3,
DDX49, PTCH1, PDE7A, DDX19A, SLC35A1, AP1S3, SPCS1, SPATA33, ZNF230, HAUS2, NXF1, SNORD1C, ANAPC13, RETSAT, SUPT16H, PLA2G7, PIGB, HMGB2, ACYP2, CDIN1, ZFYVE16, CMYA5, IRX1, CCKBR, NEK11,
MALAT1, KRT7, SKAP2, PSMC3, TIMM10, RBMS3, KIAA0586, CXXC4, CFTR, SUSD1, NIPSNAP3A, GLOD4, GLRA3, PIF1, PCBP1, NDUFA10, RNU6ATAC, GSC2, CFAP20DC, GINS4, TAF3, AK9, BTBD9, RHPN1, RASA2,
YARS1, SEPTIN9, RIC8A, NSUN2, SPPL2B, F13A1, CDAN1, CENPP, CCDC137, ZNF213, SLC38A10, JAZF1-AS1, UBE2B, LOC100507501, PTH2R, KIF13A, IFNAR1, ZNF232, FMO5, ACOT13, SEMA5A, NIT1, TXNDC11, KCTD17, C14orf119,
COLCA1, ZNF845, TAF2, ARMCX4, ZBTB49, PSME1, VMAC, CHGB, GALNT11, CDC26, TSSK3, TBC1D9B, UIMC1, SLC35A5, CHMP1A, DCAF11, HES1, IGSF9B, TGIF2, SPRYD7, BRD8, MPV17L, SEC62, SLC35H1, NMU,
DKFZP434A062, GREM2, OSGIN2, ZNF564, BTF3L4, BBS4, ZFPM2, SND1, TOR1AIP1, UBL4A, PTDSS1, PRELP, ATP10A, TIGAR, COA5, TACR3, PNPLA5, RNF139, CFAP20, DSN1, ST14, TAF7, KIF1A, LINC00612, FYCO1,
REST, FMN1, COL16A1, ICAM1, PRXL2A, SCPEP1, ZNF480, EPHB6, RALGAPA2, PGS1, WDR90, BLMH, BIRC5, MT2A, SYNCRIP, CERKL, TMEM208, RAB3IL1, TMEM50B, FBXW11, RASSF6, POLG2, PKN2, ADAMTS20, CCDC77,
NBR2, ANGPT1, SS18, ST3GAL3, EXOC3-AS1, STMP1, WEE1, CBR4, DAPK3, ZNF224, PRPSAP2, ZNF512B, B4GALNT4, ARHGEF9, TMEM128, SYN2, AGAP1, TLL2, NID1, PROCR, MARCHF6, TMEM106C, WWC2-AS2, TMEM11, KCNV1,
FAXC, CDPF1, RFPL2, DPYSL4, SMG9, GUCY1A1, MAP3K14, MTFR1L, MED29, ACOT12, PDGFC, PSMD5, NAPG, HDAC3, IFT56, ZNF266, MAX, EXTL1, STAR, PDLIM7, CSRP2, ATP1B2, SIRT1, CHD8, ATP5PD,
LPAR1, NCSTN, TMEM38B, RAB38, COPS2, OR4D6, KIF24, SLC35B1, SLC49A3, SMG7, LOC645166, RBKS, NDE1, NUDT18, NUSAP1, GALNS, THEM4, DNAAF8, SLFN11, WAPL, PSTPIP2, TCP1, IDH3A, SNTA1, PTPMT1,
LOC100288974, CSTF2, EEA1, ZFAND6, RGS9BP, ANK2, CTNND2, STMN3, SF3B5, NLRP14, NUDT16L1, KCNJ5, DHX57, ADAMTS18, ADCY8, NSMCE3, DYNC2I2, RCN2, SRSF12, ADAM9, SGO1, LOC646999, MEA1, PSIP1, COL15A1,
BTN3A2, RHCG, FN3K, ZNF37BP, SUGCT, USP33, SLC52A1, CIB1, KIZ, LSM14A, FGF23, LETM2, CXCL1, ABCB10, CAMK4, TMEM26, GPRASP3, MYL6B, REPS2, GLIPR1L2, CSNK1G1, ZFAND1, PMM1, FAM131A, GPX7,
WDR48, ZDHHC1, NCCRP1, RTL5, RASSF3, ZBTB45, SPAG9, SNORA21, SEC23IP, PITX1, SH2D4A, SNX29, CNRIP1, ADAM12, SYF2, SOX5, NRIP3, COPB1, DNAJB12, PCGF3, DPYS, MIR3936HG, MIR632, AURKA, CELF4,
DUS2, TSPAN33, SSR2, TRAF6, GPRC5A, LY6H, COMMD4, LOC100507250, QARS, EPN1, VTI1A, CRTAC1, ZNF169, FAM222A, RARRES1, CPT1C, ATOSB, MYO9B, PCDH9, FUCA1, PACC1, ILF2, SPATA4, MPND, PPP2R5C,
TNRC6B, RTL4, AP1AR, PTGDR, C22orf23, MARCHF2, PRPF38A, HBEGF, CIBAR1-DT, KBTBD11, HADHB, EPHA10, ERCC6L2, FKBP15, IFT70A, HOOK3, MIR2277, LOC257396, PGAM5, BPGM, DTX3L, CASTOR1, WNT9B, GRK5, RPL22L1,
HGS, M6PR, CITED1, METTL21A, PHB2, C11orf91, TASP1, UQCR11, RUNDC1, HIGD1A, CPED1, ZNF24, LRWD1, DYNC1I1, SDF2, UFM1, RASGRF1, MAPK9, FBLN2, FST, MBTD1, TMEM129, DNAH6, GALNT3, SPIB,
MMP28, TERT, ZNF765, NDUFA9, SS18L2, CAMTA2, TMEM267, VANGL1, TNFSF12, WFDC3, PCNP, CTSZ, TBKBP1, VPS37C, SYT13, LOC200726, MIR1260B, ARHGEF7, CYP2U1, MARCHF1, ITPR1, GAB3, ERMAP, EAPP, ATP8B1,
ACOXL, TRNAU1AP, PRSS35, MTARC2, NAGPA, ATP6V1G2, SCAMP2, LINC00092, CXCL6, PNMA8A, RIMOC1, HNRNPL, PSMC4, EIF1, PPP2R3A, MXRA5, TMX1, VIPR2, ABCC8, ACTG1, RGCC, RAB3A, RBM34, PGM2L1, EFNA5,
LARP1, DHX29, ADA, ABHD10, KCP, DPP9, CFAP206, CCDC66, SLC66A2, CROT, ZNF420, SMIM14, ATE1, SRSF6, KCNAB3, CFDP1, SAMD8, STEAP4, MTHFS, WBP11, CTNNBIP1, TMEM61, RIT1, TMEM147, EAF1,
TRPC7, SCAF11, FMC1, MAP2K5, HOMER2, CARD10, NOA1, STK39, VPS37B, GARIN5A, CDKL2, BASP1-AS1, DDX41, KSR2, SLC41A1, DGKZ, C17orf75, PDE9A, TUBB4B, SDHD, MED28, GPR63, PCSK1N, SLIT2, RPIA,
MIR155HG, MTCH2, SLC34A2, GOSR2, DDX10, CHRNA4, SLC25A42, ZNF202, RNF169, TPRA1, FAM110C, GJA4, TICAM2, LOC440461, PIK3R2, TBK1, ING4, MCM4, CLDN11, RPP38, ADARB2, TMEM179, SUCO, SH3BGRL2, GGPS1,
GKAP1, BHMT, ZNF248, ARMC6, PYGL, ANXA4, IGFBP7, MACROD2, AP5S1, SRSF10, TSN, LCORL, RNF26, ARL16, PNPLA3, PCIF1, DZIP1L, SERP2, EOLA2, VANGL2, STOM, NXPH4, SYNE2, BBS7, BTN2A3P,
METTL2A, USF1, SNX30, ZNF543, OSBPL11, SNORD55, PELI3, PRDM16, NIBAN1, PPIH, BRME1, IFNLR1, PDE3A, SMARCD3, ZNF781, POLR2D, SIX5, DRD1, NOL8, MTSS2, INAFM1, MIR3201, DDX23, AGBL3, RP9P,
VAC14, MIR3170, FAM50B, BMAL2, GH2, ARHGAP17, NAA10, FAM229B, MMP14, MIS18BP1, AHCYL1, INTS15, FCF1, MRTFA, CARMIL3, UTP18, PPIL1, SELENOM, NME4, FAM131C, MYEF2, RNF141, DNAJB11, RFX8, DHX15,
RUBCNL, MYOF, MLST8, SEMA4B, OTULIN, LAMTOR2, KCNK10, SIX2, EMC3, LNX2, CLTB, PPTC7, ZNF354A, MARCKS, KANSL3, IQCB1, MEDAG, ZNF8, DENND2C, KIF18B, ZRANB3, ZNF341, SOWAHB, SLC35F4, CRAT,
MVB12B, HS6ST3, POLM, MINDY1, MPRIP, BTN2A1, TBC1D16, ABCA5, MIR330, MOSMO, HMCES, TRAP1, PRRG4, TMCO6, DARS1, PAXBP1-AS1, SNRNP40, KCTD13, FAM234A, CD55, TNFAIP3, XRCC1, CALB2, RASSF1, CAMK1G,
ATP5MG, MTERF3, BOLA3, COQ8B, SCCPDH, KRABD3, JRK, BTF3, MYRF, MKKS, ZNF284, TMEM258, PLK1, PLK4, RSPH1, CHRAC1, NETO1, SMPD2, ACVR2B, ST6GAL1, STX16-NPEPL1, BTRC, TMEM123, HELZ2, RAPGEF3,
SYNGR4, TMSB4Y, ASB1, MRPS26, NOL6, WDR35, SETX, ZDHHC5, ZNF767P, LIN52, MBOAT1, COL6A1, LOC100270804, TEDC2, ZNF70, FGFR1OP2, TALDO1, MIR9-2, VWA3B, LPXN, ZNF385D, NUDT16L2P, TMEM141, DARS2, MEIOB,
CXCL3, KIF7, TMEM17, HPCAL1, NYNRIN, GPSM1, PAQR5, PRR19, COL4A4, FBXW4, RBM19, GAK, SLC10A7, SRRD, ABCG2, BTG4, KHDRBS3, PIANP, ALS2CL, AMZ2, DEPDC7, UBXN2A, ZNF226, ARPC1A, FBLL1,
ATP13A2, CWF19L1, KCTD19, CTSC, BANF2, DLG5, RELA, TBC1D15, FEZ2, TM9SF1, NIFK, DNAI7, TESK1, KANK4, LMAN2, PKHD1L1, CADPS, ERN1, CCNO, ARL1, TBCEL, ITM2A, RPP38-DT, ETV5, ZNF263,
WTIP, KCNK3, WWC2, CORO2B, ZNF815P, CAD, EPS15L1, SIK3, ZCCHC7, CACNG4, TMEM198B, MTAP, DIRAS2, LYL1, ZFP64, SLC15A3, COA4, IL15, BBS2, HCFC2, CRIP2, TBC1D20, ANKRD12, MPV17L2, ULK3,
BABAM2, SFSWAP, SEH1L, DMC1, TRHDE, RB1CC1, RGS16, SYNE4, RAB5C, ACER2, MINDY4, TONSL, COQ9, CZIB, EBF3, C11orf24, SNAI1, CD302, LDOC1, SLC30A10, CCDC43, RBM12B-AS1, BTBD6, IDNK, HABP4,
GPS1, GAREM1, DYNLT5, MYL12B, ATP6AP1, RDH13, LSM4, POP4, PPM1L, NEURL4, HLA-H, CAAP1, FSIP2, EXD3, ZNF710, NTN4, CRLF3, HSPB8, C4orf36, ZNF204P, FIZ1, NANS, SGMS2, MPC1, CASK,
DDX51, RUVBL2, ZNF391, MRM1, REX1BD, RAB9B, TKFC, PLEKHA2, HSD11B1L, EMC7, NLK, LOC100129518, TOP6BL, STXBP5, IREB2, AHCTF1, SEPTIN11, EXO5, GATA4, HERC6, LINC00336, PCCB, CIDECP1, EHD4, GLRX,
CCN2, CTDSPL2, RBM17, CYP4X1, AMER1, USP2, KL, PPIE, KIAA1217, ARHGEF37, GBX1, PTPDC1, C4orf46, XAB2, TM7SF3, LYPD6, SLC18A2, P4HB, NCMAP, MTMR6, SRPX, RDM1, ASAP3, ZNF707, PVR,
PPP1R2, MDH1, COA6, IBTK, GNA14, SLC25A32, CHTF8, FASTKD2, KBTBD6, TXNL4B, MIX23, PCCA, TRMT6, XPNPEP3, CAPN7, WDR20, BSN, PPP4R3A, DESI1, TECPR1, ME1, CRIM1, IFI27L2, KIF19, ARHGAP36,
TUBGCP3, NPL, SHPK, HS3ST3A1, VAMP4, CYLD, WWC1, MAP3K20, FBXO4, ZNF333, ENPP1, ACTL6B, ANKRD33B, PNKD, DNAJC18, TPR, PSMB2, CCNDBP1, CRACDL, LINC02913, LRRC8E, XPC, TBC1D19, HIGD2B, FAM47E,
ZNF511, MTR, SMIM26, UBAP1, TEX26, TRPA1, TXNL1, MIR3661, PRLHR, PTCD1, IRF2BP1, LPAR2, TTC39A, COX6B2, PGGHG, MIR1258, FAM135B, CCDC39, SCAP, SNAPC3, RPAP3, TANGO6, MIR611, SFT2D1, ACSS2,
ASF1B, NPPC, GLT1D1, NEK5, SYCE3, SLC44A1, PDE8B, KLHL12, PLD3, KANSL2, PRMT7, FAM227B, TOP3B, LGI4, NAT14, LRRC3, CTDSPL, BANK1, GBA1LP, PINX1, LINC00574, CSTB, COPS6, STK17B, EHHADH,
CA8, EPM2AIP1, KIAA1755, WNK1, ADSS1, POM121L2, FOXI2, MAGI2-AS3, ADAM23, FERMT2, RSPH3, GK, SMIM15, HCN2, USP48, SUOX, SLC44A3, ATP6V1E1, HAS2, TMEM38A, GSTT1, BTAF1, N4BP2L2, MIR340, FHIT,
PARD3B, YTHDF1, ZDHHC14, SUGP2, MVB12A, CLIP4, PPP2R3B, TEN1, ANXA6, DBF4, RDX, SGMS1, CBX6, APCDD1, RNF216, PRTG, PDK4, LOC554206, CCDC87, CTR9, SEC24A, POLRMT, STK11IP, CCN3, ZNF566,
ACAP2, SLC43A2, SNORD58B, GOLGA2, AMIGO2, SCYL1, ASH1L, TEKT2, FAM20C, CENPH, CCDC171, RFWD3, C2CD4C, TMEM175, CDR2, DAB2, APTX, PTPA, PPWD1, SSR1, CCNQ, SLC16A1, ELMOD1, HERC1, ZNF878,
SCAMP1, CIAO2B, ARMC8, RALB, NDUFB4, MIR4708, MRPL38, GTPBP4, ZNF433, RPL37A, ADAMTS7, COMMD10, MIR3124, NRM, TTC28, ACE, LPCAT2, MOCS3, ATAD3B, ACP5, SLC48A1, NDUFA7, CCDC97, PRKACB, SYNJ1,
CHSY3, ADGRA2, SUSD6, NHLRC1, CTU2, COL5A1, SPIDR, DYNC2H1, ZC3H15, TDRKH, ME2, TXLNGY, TBC1D2, SLC4A11, CCT6A, BTBD8, KCTD5, SH3GLB1, GPR101, ZSCAN25, GNAQ, INTU, ATAD3A, ALDH1B1, YBX2,
SLC22A23, DGCR6, FXR1, UCHL5, ZNF594, UBE2D3, DERA, CCDC38, PAK1IP1, DNAJC27, ZNF843, LIAT1, DGCR2, TENT5C, PIGZ, PITRM1, CCT6A2P, DDIT4, HSPG2, TAC3, CYB5A, NACAD, RALGPS2, SSPN, ITCH,
EMC10, QTMAN, SH3KBP1, HELLS, PAIP2B, ATP1A1-AS1, RPAP2, MOB1B, LOC100288181, R3HDM1, HAP1, MT1DP, ZMYND19, GPR75, ARMC7, EIF5A2, ARFGEF2, HMGN4, NUDT17, RNF11, CDS1, PTGER2, ZDHHC20, ASAH2B, UBE2G2,
FGF5, MAPK4, CACNA1D, U2AF1, ARIH2OS, CCNE2, MRPL37, PRPF4, SPHKAP, STX17, QPCTL, BBOF1, TAF12, CBL, DSTN, UBE2QL1, CDK19, ST7-AS1, F3, SST, ZNHIT3, MGAT3, CLEC2L, CSKMT, RIMS1
